Organism: Homo sapiens
Source: miEAA, miRTarBase mature

microRNAs (1):
- hsa-miR-375-3p

microRNA set: RRAGB
